Organism: Caenorhabditis elegans
Source: Gene Ontology annotations
Aspect: biological process
Evidence codes: IBA biological aspect of ancestor; IEA electronic annotation; IGI genetic interaction; IMP mutant phenotype; ISS sequence or structural similarity

Genes annotated directly (3):
- acs-2 (Medium-chain acyl-CoA ligase ACSF2, mitochondrial): involved in, IGI with nhr-49 PMID:15719061; IBA
- mmcm-1 (putative methylmalonyl-CoA mutase, mitochondrial): involved in, IMP PMID:16843692
- Y55D5A.3 (N-acylethanolamine-hydrolyzing acid amidase subunit beta): involved in, IEA; ISS

Genes annotated directly: involved in, IBA (23):
maa-1, mecr-2, cpt-1, K05B2.4, W03F9.4, acbp-1, acbp-4, acbp-7, acs-1, mecr-1, cpt-6, acs-21, C31H5.6, cpt-4, ard-1, acbp-3, cpt-5, acbp-6, acs-16, cpt-3, acs-11, W03D8.8, T05E7.1

Genes annotated directly: involved in, IEA (30):
acdh-1, acdh-12, acdh-13, acdh-3, acox-1.1, acox-1.2, acox-1.3, acox-1.4, acox-1.5, acox-1.6, acox-3, acs-13, acs-18, acs-3, acs-5, asah-1, asah-2, B0272.3, ech-1.1, ech-1.2, ech-8, ech-9, F21C10.10, F54C8.1, fat-6,
fat-7, hacd-1, tmem-189, Y71F9B.9, ZK550.6

Further genes annotated to more specific terms (106):
dagl-2, elo-6, phyh-1, elo-4, elo-3, stdh-2, ndab-1, faah-6, C37E2.10, stdh-3, acs-4, fat-4, cTel55X.1, T28F3.5, C37E2.2, lipl-4, acs-22, acds-10, faah-4, cyp-33E2, C37H5.13, mlcd-1, elo-2, cpt-2, C17C3.3,
T26C12.1, acdh-10, F42G2.7, sbp-1, D2021.4, C37E2.3, decr-1.3, faah-2, ech-5, abhd-3.2, stdh-4, pks-1, pmp-4, F54D5.7, fat-2, pod-2, elo-7, acaa-2, acly-1, stdh-1, acdh-5, pmp-1, let-767, F10G8.9, ndab-2,
elo-1, F25E2.3, acs-17, B0272.4, etfb-1, hadb-1, lpin-1, fat-3, F58A6.1, ipla-6, faah-1, abhd-3.1, hacl-1, ech-6, C17C3.1, daf-22, acs-20, acdh-8, fasn-1, Y25C1A.13, pccb-1, dhs-28, faah-5, art-1, acly-2,
C32E8.9, pmp-5, pmp-3, dhs-25, nhr-10, acdh-7, decr-1.2, decr-1.1, faah-3, etfa-1, ech-4, acdh-6, R10E4.9, fat-1, sur-7, elo-5, nhr-68, ech-7, paqr-1, M106.3, pges-2, Y87G2A.2, hpo-8, fat-5, pmp-2,
elo-9, lias-1, acs-15, maoc-1, elo-8, bckd-1A

GO term: fatty acid metabolic process
The chemical reactions and pathways involving fatty acids, aliphatic monocarboxylic acids liberated from naturally occurring fats and oils by hydrolysis.
Identifier: GO:0006631
Synonyms: fatty acid metabolism
Parent terms: is a lipid metabolic process; is a monocarboxylic acid metabolic process
Child terms with annotated genes: very long-chain fatty acid metabolic process (19); long-chain fatty acid metabolic process (21); fatty acid biosynthetic process (43); fatty acid catabolic process (72); lipoate metabolic process (1); fatty acid oxidation (51); unsaturated fatty acid metabolic process (12); short-chain fatty acid metabolic process (2); medium-chain fatty acid metabolic process (5); methyl-branched fatty acid metabolic process (3)
